Organism: Homo sapiens
Source: Enrichr library GO Biological Process 2026
Set type: genes annotated to a Gene Ontology biological process
Resource: http://www.geneontology.org/

Genes (802):
AASS, ACE2, ACVR2B, AEBP1, AEBP2, ALX1, AMOT, AMOTL2, ANKRD2, ANXA4, APBB1, APBB2, APP, AR, ARID4A, ARID4B, ARID5A, ARID5B, ARX, ASCL1, ASCL2, ATF2, ATF3, ATF4, ATF7,
ATN1, ATXN1, ATXN1L, AURKB, BACH1, BACH2, BATF3, BCL11A, BCL6, BCL6B, BCOR, BCORL1, BEND3, BHLHE40, BHLHE41, BIN1, BMI1, BMP2, BMP4, BMP6, BPTF, BRMS1, BRMS1L, BTRC, C1QBP,
CABIN1, CALR, CAV1, CBFA2T3, CBFB, CBX2, CBX4, CBX5, CBX6, CBX7, CBX8, CC2D1A, CCND1, CDC73, CDKN2A, CDX2, CEBPB, CGGBP1, CHD3, CHD8, CIITA, CIRSR, CITED2, CNBP, CNOT1,
CNOT2, COMMD1, COMMD6, COPS2, COQ7, CPEB3, CREB1, CREBBP, CREBRF, CREM, CRY1, CRY2, CRYM, CTBP1, CTBP2, CTCF, CTNNBIP1, CTNND1, CTR9, CUL2, CUX1, CUX2, CXXC5, DAB2, DAB2IP,
DACH1, DACT1, DCAF1, DDIT3, DDX20, DDX5, DEAF1, DICER1, DKK1, DLG1, DLL4, DLX1, DLX4, DMAP1, DMRT1, DNAJA3, DNAJB1, DNAJB4, DNMT1, DNMT3A, DNMT3B, DPF2, DR1, DRAP1, DUSP22,
DUSP26, E2F1, E2F6, E2F7, E2F8, E4F1, EDN1, EDNRB, EED, EFNA1, EHMT1, EHMT2, EID1, EID2, ELANE, ELK3, ELK4, ELOB, ELOC, EN1, EN2, ENG, ENO1, EOMES, EP300,
EPC1, EPO, EPOP, ERF, ESR1, ESR2, ESX1, ETS2, ETV5, ETV6, ETV7, EZH1, EZH2, EZR, FASLG, FBP1, FGFR2, FHL2, FLCN, FLYWCH1, FNIP1, FNIP2, FOSB, FOXA2, FOXC1,
FOXC2, FOXD3, FOXJ1, FOXM1, FOXO3, FOXP3, FRK, FST, FZD6, GADD45A, GATA1, GATA2, GATA3, GATA4, GATA5, GATA6, GATAD2A, GATAD2B, GFI1, GFI1B, GLI2, GLI3, GLIS1, GLIS2, GLIS3,
GPS2, GSTP1, GTF2IRD1, GZF1, H1-5, HAMP, HAND1, HCFC1, HCFC2, HDAC1, HDAC10, HDAC2, HDAC3, HDAC4, HDAC5, HDAC8, HDAC9, HDGF, HELT, HES1, HES2, HES3, HES4, HES5, HES6,
HES7, HESX1, HEXIM1, HEXIM2, HEY1, HEY2, HEYL, HHEX, HIC1, HIC2, HIF1AN, HIVEP1, HJV, HMBOX1, HMGA2, HMGB1, HMGB2, HNRNPU, HOXA7, HOXB13, HOXD9, HSBP1, HSF1, HSF4, HSPA1A,
ID1, ID2, ID3, ID4, IFI16, IFI27, IFNG, IGBP1, IGF2, IKZF5, IL33, IL4, IMPACT, ING1, ING2, INSM1, INSM2, IRF2, IRF2BP1, IRF2BP2, IRF2BPL, IRF7, IRF8, IRX1, IRX2,
IRX3, ISL1, JARID2, JAZF1, JDP2, JPH2, JUN, JUND, KANK2, KAT14, KAT2A, KAT2B, KAT5, KCNIP3, KDM1A, KDM2A, KDM2B, KEAP1, KLF10, KLF11, KLF12, KLF2, KLF4, KLF7, KLF8,
KMT5A, KRABD1, KRABD4, KRABD5, LARP7, LCOR, LDB1, LDB2, LEF1, LEFTY1, LIN37, LOXL2, LRRFIP1, LYAR, MACROH2A1, MACROH2A2, MAD2L2, MAF, MAFB, MAFF, MAFG, MAFK, MAGEA1, MAGEA10, MAGEA11,
MAGEA12, MAGEA2, MAGEA3, MAGEA4, MAGEA6, MAGEA8, MAGEA9, MAGEB1, MAGEB10, MAGEB16, MAGEB17, MAGEB18, MAGEB2, MAGEB3, MAGEB4, MAGEB5, MAGEB6, MAGEB6B, MAGEC1, MAGEC2, MAGEC3, MAGED1, MAGED2, MAGED4, MAGEE1,
MAGEE2, MAGEF1, MAGEH1, MAGEL2, MAP2K5, MAP3K10, MAX, MAZ, MBD1, MBD2, MBD3, MBD3L1, MBD3L2, MBD3L2B, MBD3L3, MBD3L4, MBD3L5, MBIP, MCPH1, MDFI, MDM2, MDM4, MECP2, MED1, MED25,
MEF2A, MEF2C, MEIS2, MEN1, MGA, MIER1, MIER2, MIER3, MITF, MLIP, MLX, MNT, MORC3, MOSPD1, MSX2, MTA1, MTA2, MTA3, MTDH, MTF2, MUC1, MXD1, MXD4, MXI1, MYB,
MYC, MYOZ1, MYOZ2, MYPOP, MYT1L, MZF1, N4BP2L2, NACA, NACC2, NCK1, NCOA5, NCOR1, NCOR2, NDN, NEDD4, NEUROG3, NFE2L1, NFIB, NFIC, NFIL3, NFIX, NFKB1, NFKB2, NFKBIA, NFX1,
NIF3L1, NIPBL, NKAP, NKX2-1, NKX2-5, NKX3-1, NKX6-1, NKX6-3, NOC2L, NOG, NOP53, NOTCH1, NOTCH4, NR0B1, NR0B2, NR1D1, NR1D2, NR1H2, NR1H3, NR1H4, NR1I2, NR1I3, NR2C1, NR2C2, NR2E1,
NR2F1, NR2F2, NR2F6, NR3C1, NR4A2, NR4A3, NR6A1, NRIP1, NSD1, NSMCE3, NUPR2, OGT, ORC2, OSR1, OSR2, OTP, OTUD7B, OVOL2, PAF1, PARP1, PARP15, PARP9, PATZ1, PAWR, PAX6,
PCGF1, PCGF2, PDE2A, PEG3, PER1, PER2, PER3, PHB1, PHF1, PHF12, PHF14, PHF19, PHF21A, PHF6, PIAS1, PIAS3, PITX2, PLA2G10, PLAGL1, PLK1, PLK3, POLE3, POU4F1, POU4F2, POU5F1,
POU6F1, PPARA, PPARD, PPARG, PPID, PPM1A, PRDM1, PRDM12, PRDM16, PRDM2, PRDM5, PRDM6, PRKN, PRNP, PROX1, PSMD10, PTCH1, PTPRC, PURA, PURB, RALY, RANBP2, RARA, RARB, RARG,
RB1, RBBP4, RBBP7, RBPJ, RBX1, RELA, REST, RIF1, RIPPLY1, RIPPLY2, RIPPLY3, RITA1, RNF2, RORC, RPL10, RPL23, RPS14, RREB1, RTF1, RUNX1, RUNX3, RXRA, SALL1, SAMD1, SAP130,
SAP30, SAP30L, SARS1, SATB1, SCRT1, SCRT2, SDCBP, SDR16C5, SEMA4D, SFPQ, SFRP4, SGF29, SHH, SHOX2, SIN3A, SIN3B, SINHCAF, SIRT1, SIRT2, SIRT6, SIRT7, SKI, SKIL, SKOR1, SKOR2,
SLA2, SMAD3, SMAD4, SMAD7, SMARCA2, SMARCA4, SMURF2, SMYD2, SNAI1, SNAI2, SNCA, SNW1, SOX1, SOX10, SOX11, SOX12, SOX13, SOX14, SOX15, SOX18, SOX2, SOX21, SOX3, SOX30, SOX4,
SOX8, SOX9, SP100, SP2, SPDEF, SPEN, SPI1, SRC, SREBF2, SSX1, STAT1, STAT3, STRN3, SUDS3, SUFU, SUMO1, SUPT4H1, SUPT5H, SUV39H1, SUV39H2, SUZ12, TADA3, TAF1, TAF3, TAF7,
TAF9B, TBL1X, TBL1XR1, TBX18, TBX2, TBX20, TBX21, TBX22, TBX3, TBX6, TBXT, TCERG1, TCF21, TCF23, TCF3, TCF7L2, TCFL5, TCP10L, TENM2, TET1, TFAP2A, TFAP2B, TFDP1, TFEC, TGIF1,
TGIF2, TGIF2LX, TGIF2LY, THAP1, THAP11, THAP5, THAP7, THRA, THRB, TLE4, TLE5, TLE6, TMPRSS6, TNF, TNFRSF4, TNFSF4, TP53, TPR, TRAF6, TRIB1, TRIB3, TRIM27, TRIM33, TRIM37, TRO,
TRPS1, TSC22D4, TWIST1, UBE2D1, UBE2D3, UBE2I, UHRF1, URI1, USP2, USP9X, UXT, VDR, VEGFA, VHL, VPS72, VSX2, WDR5, WFS1, WT1, WWC1, WWC2, WWC3, WWP2, XBP1, YAP1,
YEATS2, YWHAZ, YY1, ZBED2, ZBED6, ZBTB1, ZBTB10, ZBTB12, ZBTB14, ZBTB16, ZBTB17, ZBTB18, ZBTB2, ZBTB20, ZBTB21, ZBTB25, ZBTB26, ZBTB32, ZBTB33, ZBTB34, ZBTB35, ZBTB37, ZBTB39, ZBTB4, ZBTB45,
ZBTB46, ZBTB49, ZBTB5, ZBTB6, ZBTB7A, ZBTB8A, ZC3H12A, ZEB1, ZEB2, ZFHX3, ZFP36, ZFP92, ZFPM1, ZFPM2, ZGLP1, ZGPAT, ZHX1, ZHX2, ZKSCAN3, ZMYM5, ZMYND8, ZNF133, ZNF134, ZNF136, ZNF140,
ZNF141, ZNF148, ZNF174, ZNF175, ZNF177, ZNF202, ZNF205, ZNF217, ZNF219, ZNF224, ZNF239, ZNF254, ZNF263, ZNF267, ZNF268, ZNF274, ZNF281, ZNF304, ZNF33A, ZNF33B, ZNF345, ZNF350, ZNF354B, ZNF366, ZNF431,
ZNF451, ZNF469, ZNF473, ZNF536, ZNF568, ZNF572, ZNF589, ZNF600, ZNF608, ZNF652, ZNF653, ZNF658, ZNF675, ZNF683, ZNF688, ZNF692, ZNF717, ZNF746, ZNF747, ZNF750, ZNF76, ZNF782, ZNF808, ZNF814, ZNF836,
ZNF841, ZNF845

Gene set: Negative Regulation of Transcription by RNA Polymerase II (GO:0000122)
